Relations of Homo sapiens STMN3 in MSigDB transcription factor motif sets, through Pathway Commons

STMN3 has its expression controlled by LEF1; SP1.